macrophage activation
Homo sapiens, miEAA, miRPathDB GO Biological process mature

microRNAs (5):
hsa-miR-223-3p, hsa-miR-146a-5p, hsa-miR-19a-3p, hsa-miR-487b-3p, hsa-miR-451a
